Transcription factor: LCORL (ligand dependent nuclear receptor corepressor like)
Species: Homo sapiens
Database: ChEA3 tissue library, liver
Content: genes co-expressed with the factor in samples of this tissue

Co-expressed genes (300):
CREB1, LRRC8B, KIF27, UBE2Q2P2, SUGT1, ZNF267, WRN, ZNF718, HLA-DPB2, CASP8AP2, DNM1P51, PUS7L, SMG1P6, PARGP1, SMG1P2, PHB1P12, OBI1, ARMH4, ARK2N, CTB-20D2.1, LRRC37A15P, WDR89, INSL6, RP11-551L14.4, USP3,
ZNF518A, EFCAB3, SEPTIN7P6, UBE2Q2P1, EDRF1, SETMAR, RP11-252A24.2, CSNK1A1, RP11-646I6.3, FBXL13, RRN3P2, RP11-275F13.3, ROCK1, RP5-1021I20.4, ALG10, TMC3, PRIM2, METTL15, DUSP19, PRPF18, FAM187B2P, BMS1P2, SCG3, AC093642.5, RNF2,
CSNK1G1, CDC14A, P2RY1, HLA-L, RP11-206L10.8, ADGRE1, PARG, ZCCHC7, RP11-849H4.2, GUSBP2, CTD-2026D20.3, RP11-381O7.3, SUGT1P2, NIPA2P1, KRT18P31, NKAPP1, SUGT1P1, RAB11FIP2, ZNF19, ATCAY, C3orf86P, TTBK2, CD99P1, AC004381.8, CA5B,
CCDC148, DCP1A, ZNF141, CC2D2B, RP11-58E21.1, POLK, KRTAP5-11, ANKRD18DP, RP11-611O2.3, LRTM3, XX-CR54.1, FAM184B, RGS9, TMF1, HMBOX1, ERCC6L2, PKD1L3, KLRA1P, RP11-170L3.4, RP11-726G1.1, PRR4, FAM204A, HAPSTR1, SUGT1P3, SLC71A3P,
AC092798.2, GHRL, SLC25A51, ZC3H6, SGO1, OR2C3, MTRF1L, ERCC8, PPP1R2P1, TMEM67, CHRNB2, SPECC1L-ADORA2A, MNAT1, PIK3C3, LRRC7, RPS10P16, CTDSPL2, RP3-454G6.2, CSPG4P11, PRDM5, ZNF101P2, CTD-3105H18.18, Z97634.3, GTF2IP7, AASDHPPT,
LINC00680, RP11-113D6.10, SLC30A5, ZNF529, MTERF1, PPP1R2, OR5BA1P, DNAAF4, KIF9, C3orf38, RP11-497H16.7, AC016582.2, ANKRD20A3P, PTEN, XXBAC-BPG32J3.20, ADAT1, LRP2BP, BRI3BP, CDC40, NPPA, CEP164P1, RP11-177B4.1, CFAP92, RBBP4P2, HMGN2P35,
BMS1P4, RP11-815J4.6, PAIP2, ANKRD20A17P, FDPSP3, VDAC1P8, KIAA2012, AC156455.2, ZNF512, METTL6, ZNF410, GS1-114I9.3, ZNF322, ULK4P2, RAB40A, DNAJB13, TMEM260, RPL23AP87, RP3-449O17.1, ZNF969P, LRRC37A6P, EIF4ENIF1, IFT38, LINC00674, RP11-100G15.12,
RP11-478C6.2, MAP3K1, HAUS2, FAM187A, CTC-527H23.1, AC006116.20, MTHFD1P1, XKR5, ARHGAP11B, RPL23AP53, SRP54-AS1, ZC3H12B, LILRA3, SHQ1, C1QTNF9, EAF1, MRPS31P4, STX17, RP11-1036E20.7, RP11-353N4.5, ADIPOQ, ALG1L2, RP11-27I1.4, EEF1DP2, ANKRD7,
LINC01347, RP11-119J18.1, SCAMP1, POLR1HASP, TMEM231, RP11-111F5.5, LDHAL6B, OAZ3, BCLAF3, RP3-465N24.5, RP11-1023L17.1, SMURF2P1, STAM, GNRHR, RP13-228J13.10, HTR2A, DFFBP1, RP11-50E11.2, LRRC37B, RP11-104G3.2, RP11-458D21.5, LCOR, PCBP2P1, ABRAXAS1, RP11-572F4.1,
CTC-250P20.2, ASB15, UBE2Q2P16, CENPN, MOB1A, OR5AK2, RPS4XP16, CCPG1, RP11-335G20.7, TAS2R12P, LRIF1, UHRF2P1, RP11-98L12.2, IQCH, NFATC3, TPTE2P6, MRPS31P5, RP11-464D20.2, KRT18P7, BMS1P1, RSU1P2, GAN, RP11-212P7.1, TRGV3, LMOD2,
RPL13AP6, CTD-2649C14.1, CR848007.2, ZNF569, TPTE2P5, RPL23AP11, ASXL3, VSTM2A, RBBP4P1, CUL5, ZC3H10, MGAT2, ANKRD18EP, BP-2189O9.2, TSTD3P, ANKRD20A5P, FSIP1, ZNF845, SPAAR, ZNF22, BBOF1, SMAD1, UPK1A, TAOK1, RP11-643G16.4,
SLC16A6P1, RP11-214K3.25, RP11-204M4.2, TRGV2, AC073135.8, CICP6, BMS1P7, SPTLC1P1, ZNRF2P2, CCDC180, TTN, CSNK2A3, AC092835.2, SAA2-SAA4, RP11-553K23.2, HNRNPA1P62, FAM91A1, GUSBP1, ZFP90, RP11-23J9.7, RP11-128B16.5, TTC5, CH17-472G23.2, CDYL2, RP5-1063M23.3
